Organism: Danio rerio
Source: Gene Ontology annotations
Aspect: biological process
Evidence codes: IMP mutant phenotype

Genes annotated directly (1):
- fdx1 (ferredoxin 1): acts upstream of or within, IMP PMID:26650568

GO term: negative regulation of epiboly involved in gastrulation with mouth forming second
Any process that stops, prevents or reduces the frequency, rate or extent of epiboly involved in gastrulation with mouth forming second.
Identifier: GO:1904087
Synonyms: down regulation of epiboly involved in gastrulation with mouth forming second; down-regulation of epiboly involved in gastrulation with mouth forming second; downregulation of epiboly involved in gastrulation with mouth forming second
Parent terms: is a regulation of epiboly involved in gastrulation with mouth forming second; is a negative regulation of morphogenesis of an epithelium
Regulates: negatively regulates epiboly involved in gastrulation with mouth forming second
